# Dextromethorphan

Organism: Homo sapiens
Source: Harmonizome dataset CTD Gene-Chemical Interactions
Set type: chemical
Association: gene-chemical associations by manual literature curation
Measurement: association by literature curation

An organic heterotetracyclic compound that is morphinan substituted by a methoxy group at position 3 and a methyl group at position 7. It is used as an antitussive drug for suppressing cough. (Chemical Entities of Biological Interest Ontology, CHEBI_4470)

Genes (25):
CCL2, CYP1A1, CYP1A2, CYP1B1, CYP2C19, CYP2C9, CYP2D6, CYP2E1, CYP3A4, CYP3A5, CYP46A1, FOS, IL10, IL6, JUN, KCNH2, NAT2, OPRD1, OPRK1, OPRM1, PTGS2, SIGMAR1, SLC22A2, TNF, XDH

Link: http://ctdbase.org/detail.go?type=chem&acc=D003915
